ferredoxin-NADP+ reductase activity
Candida parapsilosis CDC317, Gene Ontology annotations

Catalysis of the reaction: 2 reduced [2Fe-2S]-[ferredoxin] + NADP+ + H+ = 2 oxidized [2Fe-2S]-[ferredoxin] + NADPH.

Identifier: GO:0004324
Synonyms: ferredoxin-NADP reductase activity
Parent terms: is a ferredoxin-[NAD(P)H] reductase activity
Aspect: molecular function
Evidence codes: IEA electronic annotation

Genes annotated directly (1):
- ARH2 (NADPH-adrenodoxin reductase): enables, IEA
